oculomotor nerve development (GO:0021557)
Mus musculus, miEAA, GO Annotations indirect mature

microRNAs (7):
mmu-miR-9-5p, mmu-miR-146a-5p, mmu-miR-3471, mmu-miR-7b-5p, mmu-miR-23b-3p, mmu-miR-1a-3p, mmu-miR-101a-3p
